Organism: Homo sapiens
Source: Harmonizome dataset Pathway Commons Protein-Protein Interactions
Set type: interacting protein
Association: protein-protein associations from low-throughput or high-throughput protein-protein interaction data
Measurement: association by data aggregation

Genes (130):
MYLK3, SLC25A13, OR3A2, DICER1, CACNA1I, IGDCC4, SCAF1, GJC2, ST13, SPAST, PRSS3P2, CFB, ITGA2, DCD, SLA2, GARIN5B, KRT5, FGA, APOA2, SLC1A5, DDB1, KRT6B, APOA4, ITIH1, SLC9A8,
PEG3, RESF1, PROC, CST3, PLAG1, ALB, CFD, KRT9, PDE4B, RANBP3, KRT13, SACS, NPHS1, IGKC, ZNF292, GRK6, SH3BP5, TTPAL, GFAP, LDB3, CABLES1, DERL1, AHSG, SGO2, PHC3,
TRAPPC11, SPATA31A7, PDZRN4, PLA2G4F, TIAM1, SORBS3, KRT10, IGHG1, JARID2, PPBP, CAMTA1, PCED1B, TTR, HBA2, APOC3, KRT1, GSN, RYR2, APOE, MYL4, PRSS3, AP4E1, APOC1, RANBP2, PALB2,
KCNMA1, HP, CRB1, MIA2, AP1M1, THRAP3, GABBR1, FN1, SETX, AMPD3, AGA, ETF1, HPX, KRT6A, CDC45, ATM, GCN1, CNOT1, APOC2, C4A, SCN5A, ZNF232, ADRA1B, CFH, TTN,
NCOA3, F2, NLRC4, TLN2, F7, CLCA2, CDCP1, GRAP2, CHKB, ITGB5, OBSL1, LAT, SERPING1, KLK3, EXOC6, DMD, KRT14, OR8D2, PCDH1, TSC22D1, OR2T6, RLF, APOA1, CEP44, DGKG,
QTRT2, CROT, KRT16, KIAA0232, PROCR

Gene list: PF4V1
platelet factor 4 variant 1.  (NCBI Entrez Gene Database, 5197)
Link: http://www.ncbi.nlm.nih.gov/gene/5197
